L4 vertebral cartilage condensation
Mus musculus, Alliance of Genome Resources curated wild-type expression

Identifier: EMAPA:19384
Parent terms: is a lumbar vertebral cartilage condensation
Aspect: anatomical structure

Genes expressed here (9):
- Hoxc10 (homeobox C10): (TS20, RNA in situ) PMID:9242489
- Hoxa5 (homeobox A5): (TS20, RNA in situ) PMID:1976088; (TS20, RNA in situ) PMID:9603431
- Cdh2 (cadherin 2): (TS23, RNA in situ) PMID:21267068
- Pax1 (paired box 1): (TS20, RNA in situ) PMID:8625838
- Chrd (chordin): (TS20, immunohistochemistry) PMID:20807528
- Bmper (BMP-binding endothelial regulator): (TS20, immunohistochemistry) PMID:20807528; (TS20, RNA in situ) PMID:20807528
- Hoxd8 (homeobox D8): (TS20, RNA in situ) PMID:1982431
- Hoxc9 (homeobox C9): (TS20, RNA in situ) PMID:9242489
- Hoxc5 (homeobox C5): (TS20, RNA in situ) PMID:1976088
